Gene set: GNPAT
Species: Homo sapiens
Database: Harmonizome dataset Pathway Commons Protein-Protein Interactions
Description: glyceronephosphate O-acyltransferase. This gene encodes an enzyme located in the peroxisomal membrane which is essential to the synthesis of ether phospholipids. Mutations in this gene are associated with rhizomelic chondrodysplasia punctata. [provided by RefSeq, Jul 2008] (NCBI Entrez Gene Database, 8443)
Link: http://www.ncbi.nlm.nih.gov/gene/8443
Set type: interacting protein
Association: protein-protein associations from low-throughput or high-throughput protein-protein interaction data
Measurement: association by data aggregation

Genes (526):
AASDHPPT, ABCD3, ACAD11, ACADVL, ACBD5, ACOT8, ACOX1, ACP1, ACSL1, ACSL3, ACSL4, ACSL5, ACTB, ADAP1, ADD1, ADD3, AFG3L2, AGPS, AHCYL2, AHNAK, AIFM1, AIP, AKAP11, AKAP8L, AKT1,
ALDH1B1, ALDH3A2, ALKBH2, ANKRD17, AP1B1, AP2B1, AP3S1, APMAP, ARCN1, ARF3, ARF4, ARF5, ARF6, ARFGEF1, ARFGEF2, ARHGAP1, ARHGAP8, ARHGEF2, ARL1, ARL8B, ATAD1, ATAD3A, ATAD3B, ATG7, ATP1A1,
ATP1B3, ATP2A2, ATP2B4, ATP5F1A, ATP5F1B, ATP5F1C, ATP5PB, ATP5PO, ATR, AUP1, B3GAT3, B3GNT1, BARD1, BCAP31, BZW1, BZW2, C11orf58, CAD, CANX, CAPRIN1, CAPZA1, CAPZB, CAT, CCNC, CCT2,
CCT4, CCT5, CCT6A, CCT7, CCT8, CD9, CDH1, CDK1, CDK19, CERS1, CFL1, CHEK1, CHMP2A, CHMP4B, CIP2A, CLCC1, CLIC1, CLPB, CLPTM1, CLPX, CLTC, CNN2, CNN3, CNOT1, CNOT9,
CNP, COMT, COPA, COPB1, COPB2, CPT1A, CRAT, CSE1L, CSNK2A1, CSNK2B, CSTF1, CTNNB1, CTNND1, CTTN, CUL3, CWC15, CYB5R3, CYFIP1, CYP51A1, CYTH1, CYTH2, CYTH3, DCTN1, DDB1, DDOST,
DDX20, DDX24, DECR2, DEPDC7, DHCR7, DHRS4, DHRS7, DHRS7B, DIAPH1, DMWD, DNAJA1, DNAJA2, DNAJB12, DNAJC9, DNM1L, DNM2, DPM1, DRG1, DSTN, DTYMK, DUSP23, DYNC1H1, DYNC1I2, DYNC1LI1, DYNC1LI2,
DYNC2H1, E2F1, ECH1, ECI2, ECPAS, EHD1, EHD4, EHHADH, EMD, EPB41L2, EPB41L3, EPCAM, EPHX1, ERAP1, ESYT1, ESYT2, ETHE1, FAF2, FANCD2, FANCI, FAR1, FAR2, FARSB, FASN, FDFT1,
FNTA, FTO, G3BP1, G6PD, GAPDH, GCN1, GDPD1, GFM1, GFM2, GLUD1, GOLGA2, GPAT4, GPATCH4, GPHN, GPN3, GPR3, GSTK1, GYS1, HACD3, HACL1, HADHA, HADHB, HAX1, HCFC1, HEATR1,
HECTD1, HLA-A, HLA-B, HLA-C, HLA-H, HM13, HOXB9, HOXC9, HSD17B12, HSD17B4, HSDL2, HSPA1B, HSPA8, HSPD1, HUWE1, IMPDH2, IPO7, IPO8, IQGAP1, IQGAP2, ITGA6, ITGB1, ITGB4, KIF11, KIF5B,
KLHDC2, KPNA2, KPNB1, KRAS, LARP7, LBR, LDHA, LETM1, LGALS3, LGALS4, LLGL2, LMAN2, LMBR1, LONP2, LPCAT1, LRPPRC, LRRC1, LRRC59, MAP2K2, MAPK1, MARCKSL1, MAX, MDN1, MED12, MED13,
MED13L, MED14, MED15, MED16, MED17, MED20, MED23, MED24, MED25, MED26, MED27, MED29, MED4, MED8, MED9, MEPCE, MICU1, MOGS, MON2, MRPL15, MRPL41, MRPL44, MRPL58, MRPL9, MRPS11,
MRPS16, MRPS21, MRPS31, MTDH, MTX1, MX1, MYC, MYH14, MYH9, MYO18A, MYO1E, NAA15, NACA, NCLN, NDUFS2, NDUFS3, NIPSNAP1, NIPSNAP2, NLRX1, NOMO1, NOP58, NRDC, NRF1, NSDHL, NSF,
NTPCR, NUDT4, NUP188, NUP205, NUP210, NUP93, OSBPL8, PARK7, PARP1, PDCD2L, PDS5A, PDZD8, PECR, PEX1, PEX10, PEX12, PEX13, PEX14, PEX16, PEX19, PEX2, PEX3, PEX5, PEX7, PFKL,
PFKP, PGAM1, PGAM5, PGRMC1, PGRMC2, PHB1, PHGDH, PHLDB1, PIGS, PIKFYVE, PIN1, PITPNB, PKM, PKN2, PLEK2, PLLP, PLS1, PLS3, POLR2A, POLR2B, POLR2G, POTEE, PPM1G, PPP1CA, PPP2R2C,
PPP2R2D, PPP6C, PPT1, PRKAR2A, PRKDC, PRPF31, PSMC6, PSME3IP1, PTGES2, PTGR3, PTOV1, PTPN1, PTPN9, PYCR2, RAB11A, RAB14, RAB2A, RAB35, RAB4A, RAB5B, RAB5C, RAB6A, RAB7A, RAB8A, RABL6,
RAC2, RAD23B, RAD54L2, RAI14, RALA, RALB, RAN, RANBP1, RANGAP1, RDH11, RDH13, REPS1, RFC3, RHEB, RNF138, RNH1, RPL14, RPL3, RPN1, RPN2, RRAS, RRBP1, RTN4, RUVBL1, SACM1L,
SAR1A, SARNP, SART1, SCAMP3, SCCPDH, SCFD1, SCO2, SCP2, SCRIB, SDE2, SEC22B, SEC61A1, SEPTIN11, SEPTIN2, SEPTIN7, SEPTIN9, SFXN1, SGPL1, SLC25A1, SLC25A24, SLC25A3, SLC25A5, SLC3A2, SLC5A3, SLC7A5,
SLX1B, SLX4, SMC1A, SMC3, SNAPIN, SNX5, SPAG5, SPTAN1, SPTBN1, SPTLC1, SPTLC2, SQOR, SRP54, SRP68, SRP72, SRP9, SRPK1, SRPRB, SSRP1, STARD10, STT3A, STT3B, STXBP5, SUCLA2, TAF1,
TAGLN2, TBC1D15, TBC1D4, TBCD, TCOF1, TCP1, TCP11L1, TFRC, TIMM50, TK1, TLN1, TM9SF4, TMED9, TMEM109, TMEM161A, TMEM33, TMOD2, TMOD3, TMX1, TNPO1, TOMM70, TOR1AIP1, TPD52, TPD52L2, TPM3,
TRAFD1, TRAP1, TRIM28, TRIP13, TSPAN8, TTC1, TTC39B, TTI1, TTLL12, TUBA1A, TUBA1B, TUBA1C, TUBA4A, TUBB, TUBB2A, TUBB2B, TUBB3, TUBB4A, TUBB4B, TUBB6, TUBB8, TUBG2, TUFM, TYSND1, UBA5,
UBC, UBE2N, UBE2O, UBE3C, UBR5, UCK2, UNC45A, VAC14, VAT1, VCP, VDR, VPS51, VSNL1, VTA1, WRNIP1, XPO1, XPO5, XPO7, YME1L1, YWHAB, YWHAE, YWHAG, YWHAQ, YWHAZ, ZC3H15,
ZNF282
